GO term: ribonucleoside-diphosphate reductase complex
Species: Aspergillus nidulans FGSC A4
Database: Gene Ontology annotations
Description: An enzyme complex composed of 2-4 or more subunits, which usually contains nonheme iron and requires ATP for catalysis. Catalyzes the formation of 2'-deoxyribonucleoside diphosphate from ribonucleoside diphosphate, using either thioredoxin disulfide or glutaredoxin disulfide as an acceptor.
Identifier: GO:0005971
Synonyms: ribonucleotide reductase complex; RNR complex
Parent terms: is a oxidoreductase complex; part of cytosol
Aspect: cellular component
Evidence codes: IBA biological aspect of ancestor

Genes annotated directly (1):
- ANIA_04380 (ribonucleotide-diphosphate reductase subunit rnsA): part of, IBA
